Organism: Homo sapiens
Source: Gene Ontology annotations
Aspect: molecular function
Evidence codes: EXP inferred from experiment; IEA electronic annotation; ISS sequence or structural similarity

Genes annotated directly (1):
- ABCA4 (ATP binding cassette subfamily A member 4): enables, EXP PMID:22735453; ISS; IEA

GO term: N-retinylidene-phosphatidylethanolamine flippase activity
Catalysis of the movement of N-retinylidene-N-retinylphosphatidylethanolamine from the exoplasmic to the cytosolic leaflet of a membrane, using energy from the hydrolysis of ATP.
Identifier: GO:0140347
Synonyms: N-retinylidene-phosphatidylethanolamine flippase activity (exoplasmic to cytosolic leaflet)
Parent terms: is a flippase activity
